Transcription factor: ZNF623 (zinc finger protein 623)
Species: Homo sapiens
Database: ChEA3 tissue library, breast
Content: genes co-expressed with the factor in samples of this tissue

Co-expressed genes (300):
ZNF250, USP37, ZNF252P, AGO2, WDR89, PPEF2, ZNF736, CTB-159G17.4, AC005086.3, DZIP3, DNM1P47, MRPL42, ZNF485, STK3, HMG20A, PUS7L, PPIP5K2, SLC25A40, ZBTB37, EFCAB12, ZNF780A, VPS13B, MGA, CCDC125, NUGGC,
ZNF124, ZNF772, RP11-484L7.2, HACD3, AP3B2, RBM12B, MCM9, CDKL5, POLR1HASP, TOMM70, SAMD13, NOX5, ALG11, LCLAT1, ZNF670-ZNF695, HEATR5A, RANBP17, CPSF2, TEX35, JRK, ZNF480, MED13, EIF1AD, DPY19L4, FAM106A,
AC068279.3, ATP5PD, SIX4, PHLPP2, ZNF525, ELOA3P, ERVW-1, USP46, TPM3P9, PGBD2, CAPS2, ALMS1, WDR5B, ZFP62, FBXO9, SERTAD4BP, VPS50, AL023806.1, AC073333.1, AC008072.1, RBSN, ZNF519, RTKN2, ATAD2B, ZNF765,
REV3L, TOR1AIP2, ZNF571, ADGRE4P, SCRN3, PHC3, USP6NL, CATSPER2, PCDHA4, ORC4, B4GALNT2, AC009060.1, AC007326.1, TIGD1, BMPR1A, MTPAP, VIRMA, TRNT1, IQANK1, VENTX, CDC27P3, NSD1, ACVR2B, C1QTNF9, TPRXL,
STK33, HAPSTR1, WDPCP, ZNF624, TMEM67, TTC34, GNRHR2, HLCS, SHPRH, IGFL4, EFCAB3, FSIP2, METTL25, ITGB3BP, FBXO22, PLLP, DYNAP, CYB5R4, EPB41L4A, AL136097.1, C12orf60, RP11-47I22.4, KDM5B, ZNF28, CCSER1,
TOGARAM1, TBCK, ZC3H11D, UNC80, CHD6, ADGRF5P1, XRCC2, TMC2, ZNF730, SPP2, ZNF562, ICE2, CCT6B, FANCD2, PATE4, ELK4, LRIG2, ARID2, C4orf36, ADAM32, TMEM106B, ATR, ZNF254, CCDC162P, ATP9B,
ZNF217, GRHL2, NBPF3, ZNF891, RP11-453N18.1, ANKRD36BP2, SLC6A20, SCAI, RP11-455G16.1, POFUT3, PTK2, RP11-460E7.8, EYS, SHISA9, ZNF572, AKR1B15, SETDB1, CSPG4P12, GYG2P1, GAPVD1, NDUFS1, FGF13, DMXL2, AC024560.3, G2E3,
EYA3, ZSCAN5A, BIRC6, PARP15, GADL1, DDHD1, TOGARAM2, ZSWIM1, CEP350, NBPF10, CFAP92, BAGE2, OCLN, ASB3, CYB5R5, TRPM7, STXBP4, GSTO2, IREB2, KYNU, UGT2A1, ADCY9, ZBTB11, MYO9A, DDX18,
GEN1, DNAH11, RALGAPA1, FAM47E, L2HGDH, ZBTB24, CECR7, FAM241A, DDX6, CAND1, ICA1L, SYDE2, VPS13A, ATXN3, DNAH6, BRWD1, TMEM212, RP11-308D16.2, KATNAL2, RBAK, PXYLP1, TBC1D32, NPAP1P3, ATP6V0A2, TSPY3,
ZNF280D, ZNF100, TTLL9, TCTN1, THADA, CFAP69, ZC3H14, CT476828.20, GPR137C, RP11-74M13.4, PTPN3, RP11-536C10.3, ZNF12, COL28A1, ZBTB41, VCPIP1, PANK1, ZBED6, SFT2D2, SLC2A14, USP33, SEC22A, FYB2, LINC02898, HELZ,
ACBD7, KLRD1, MCF2L2, APOL4, CCDC122, RP11-104H15.12, ZNF761, PRR14L, ZNF493, EPPIN, CCDC90B, ZMYM2, ZNF627, RAB3IP, UBN2, DTNA, SLC35D4, CDKL3, ZNF445, CYP11A1, ZNF675, INTS2, GALR1, AP1G1, AF111168.1,
SPICE1, HTN1, NEDD4, ZNF429, STRBP, SNX18P3, BRCA2, GSG1, IGSF5, RASEF, FRK, ACSM2A, HERC2P4, THUMPD1, ZNF564, PEX13, DGKH, METTL6, UBR5, HHLA2, ATP10B, LINC00680, ZFP30, VN1R2, APPBP2
